# Alg2

Organism: Mus musculus
Source: miEAA, miRTarBase mature

microRNAs (7):
mmu-miR-136-5p, mmu-miR-15a-5p, mmu-miR-190a-5p, mmu-miR-26a-5p, mmu-miR-30e-5p, mmu-miR-34b-5p, mmu-miR-541-5p
